microRNA set: mir-221
Organism: Homo sapiens
Source: miEAA, miRBase Family precursor

microRNAs (2):
hsa-mir-221, hsa-mir-222
